# PMC4065264-supp G3.113.009936 TableS5.xls-Up-regulated Gene BIM-Ensemble Human ID

Organism: Homo sapiens
Source: Enrichr library Rummagene signatures
Set type: gene sets mined from supplementary tables of open-access papers
Resource: https://rummagene.com/

Labelled up (53):
BATF2, C2, CCL8, CD180, CD274, CD38, CFAP69, CSF1, CXCL10, DMBT1, E2F2, FAM111A, FAM3B, FOXS1, FSCN1, GBP5, IFIT2, IL15RA, IL18, IRF1, ISG15, LAP3, LCN2, MTHFD2, MX1,
MX2, NUPR1, OAS2, P2RY1, P2RY6, PLAC8, RAB20, RNF19B, ROR2, RSAD2, S100A8, S100A9, SCARB2, SEMA4D, SHROOM4, SLAMF8, SLC25A37, SLC28A3, STAT1, STEAP2, STX11, STXBP1, TIAM2, TREM1, UBA7,
UPP1, WARS1, ZBP1

Study: PMC4065264
